# Klippel-Feil syndrome

Organism: Homo sapiens
Source: Alliance of Genome Resources disease annotations
Evidence codes: IEA electronic annotation

A physical disorder that is characterized by abnormal segmentation of the vertebra during fetal development which results in fusion located in cervical vertebra.

Associated genes (1):
- MEOX1 (mesenchyme homeobox 1): implicated via orthology, IEA based on meox1 (Dre)

Further genes annotated to more specific terms (3):
- GDF3 (growth differentiation factor 3)
- GDF6 (growth differentiation factor 6)
- MYO18B (myosin XVIIIB)

Identifier: DOID:10426
Synonyms: autosomal dominant Klippel-Feil syndrome; autosomal recessive Klippel-Feil syndrome; cervical fusion syndrome; cervical vertebral fusion, autosomal dominant; Cervical vertebral fusion, autosomal recessive; congenital dystrophia brevicollis
Parent terms: is a spinal disease; is a physical disorder; is a dysostosis; is a syndrome; is a Musculoskeletal Abnormalities
Child terms with annotated genes: Klippel-Feil syndrome 1 (1); Klippel-Feil syndrome 2 (1); Klippel-Feil syndrome 3 (1); Klippel-Feil syndrome 4 (1)
